Organism: Homo sapiens
Source: Harmonizome dataset Pathway Commons Protein-Protein Interactions (part 1 of 2)
Set type: interacting protein
Association: protein-protein associations from low-throughput or high-throughput protein-protein interaction data
Measurement: association by data aggregation

Genes (3280):
A1CF, AAK1, AAMP, AARS1, AASS, ABAT, ABCB7, ABCD1, ABCD3, ABCE1, ABCF1, ABCF3, ABHD12, ABI1, ABL1, ABL2, ABO, ABR, ABT1, ACAA1, ACACA, ACACB, ACAD9, ACADS, ACADVL,
ACAP2, ACAT1, ACBD5, ACIN1, ACLY, ACO2, ACOT11, ACOT8, ACOT9, ACOX1, ACP1, ACP2, ACSF2, ACSL1, ACSL3, ACSL4, ACSL5, ACSM3, ACSS2, ACTA2, ACTB, ACTBL2, ACTC1, ACTG1, ACTG2,
ACTL6A, ACTN1, ACTN2, ACTN3, ACTN4, ACTR1A, ACTR2, ACTR3, ADAM10, ADAP1, ADD1, ADD3, ADGRF5, ADK, ADNP, ADNP2, ADRM1, AFDN, AFG2A, AFG2B, AFG3L2, AGBL1, AGFG1, AGK, AGL,
AGO1, AGO2, AGO3, AGPAT5, AGPS, AGR2, AGRN, AHCTF1, AHCY, AHDC1, AHNAK, AHSA1, AIDA, AIFM1, AIMP1, AIMP2, AIP, AIRE, AK2, AKAP1, AKAP8, AKAP8L, AKR7A2, AKT1, AKT1S1,
ALAD, ALB, ALDH18A1, ALDH1B1, ALDH1L2, ALDH2, ALDH3A2, ALDOA, ALDOC, ALG1, ALKBH5, ALPI, ALYREF, AMFR, AMPD1, ANAPC1, ANAPC2, ANAPC7, ANK2, ANKFY1, ANKHD1, ANKRD11, ANKRD30B, ANLN, ANP32A,
ANP32B, ANPEP, ANXA1, ANXA11, ANXA2, ANXA3, ANXA4, ANXA5, ANXA6, ANXA7, ANXA9, AP1B1, AP1G1, AP1M2, AP1S1, AP2A1, AP2A2, AP2B1, AP2M1, AP2S1, AP3B1, AP3B2, AP3D1, AP3M1, AP3S1,
APBB1IP, APC, APC2, APEH, APEX1, API5, APMAP, APOB, APOBEC3B, APOE, APOL2, APPL2, APRT, AQR, ARAF, ARAP1, ARAP3, ARCN1, ARF1, ARF3, ARF4, ARF5, ARF6, ARFGEF1, ARFGEF2,
ARFIP1, ARFRP1, ARG1, ARGLU1, ARHGAP1, ARHGAP17, ARHGAP18, ARHGAP21, ARHGAP35, ARHGAP4, ARHGAP8, ARHGDIB, ARHGEF1, ARHGEF10L, ARHGEF11, ARHGEF12, ARHGEF2, ARHGEF26, ARHGEF6, ARHGEF7, ARID1A, ARL1, ARL15, ARL2, ARL5A,
ARL6IP1, ARL8A, ARL8B, ARPC3, ARPC4, ARPC5L, ARR3, ARRB1, ARRB2, ASAH1, ASCC2, ASCC3, ASF1A, ASF1B, ASNS, ASPH, ASPSCR1, ASS1, ATAD1, ATAD3A, ATAD3B, ATAD3C, ATE1, ATG16L1, ATG3,
ATG4A, ATG4B, ATG5, ATG7, ATIC, ATL3, ATM, ATP1A1, ATP1A2, ATP1A3, ATP1A4, ATP1B3, ATP2A1, ATP2A2, ATP2A3, ATP2B1, ATP2B2, ATP2B3, ATP2B4, ATP4A, ATP5F1A, ATP5F1B, ATP5F1C, ATP5F1D, ATP5MF,
ATP5MG, ATP5MK, ATP5PB, ATP5PD, ATP5PF, ATP5PO, ATP6V0C, ATP6V0D1, ATP6V1A, ATP6V1B2, ATP6V1C1, ATP6V1C2, ATP6V1D, ATP6V1E1, ATP6V1G1, ATP6V1G2, ATP6V1H, ATR, ATRX, ATXN10, ATXN2L, AUH, AUP1, AURKA, AURKB,
AXIN1, AZGP1, AZI2, B3GAT3, B3GNT1, BABAM1, BABAM2, BAG2, BAG4, BAG6, BAHD1, BAIAP2, BARD1, BAX, BAZ1A, BAZ1B, BCAP29, BCAP31, BCAR3, BCAS2, BCCIP, BCL2L2-PABPN1, BCL7A, BCL7C, BCLAF1,
BCR, BEGAIN, BEND5, BET1, BID, BIN1, BLK, BLM, BLOC1S1, BLOC1S2, BLOC1S4, BLOC1S5, BLOC1S6, BLVRB, BMI1, BMP2K, BMS1, BNIP1, BOLA2, BPIFC, BPNT1, BRCC3, BRD2, BRD4, BRD7,
BRD8, BRIX1, BSG, BSN, BTAF1, BUB1, BUB1B, BUB3, BUD23, BUD31, BYSL, BZW1, BZW2, C10orf90, C11ORF48, C11orf58, C18orf32, C19orf53, C1QBP, C2orf69, C3, CAB39, CACYBP, CAD, CADPS2,
CALCOCO2, CALD1, CALM1, CALR, CALU, CAMK1D, CAMK2A, CAMK2B, CAMK2D, CAMK2G, CAMKK2, CAMSAP3, CAND1, CANX, CAP1, CAPG, CAPN1, CAPN2, CAPRIN1, CAPZA1, CAPZA2, CAPZB, CARD10, CARD9, CARM1,
CARS1, CASK, CASP10, CASP3, CASP8, CAT, CAVIN1, CAVIN3, CBS, CBX1, CBX3, CBX5, CBX8, CC2D1A, CCAR1, CCDC124, CCDC148, CCDC22, CCDC47, CCDC50, CCDC6, CCDC85C, CCDC86, CCDC88C, CCDC9,
CCN1, CCNA1, CCNB1, CCNC, CCND1, CCNT1, CCT2, CCT3, CCT4, CCT5, CCT6A, CCT7, CCT8, CD44, CD46, CD81, CD9, CDC16, CDC20, CDC23, CDC27, CDC34, CDC37, CDC42, CDC42BPB,
CDC42BPG, CDC42EP1, CDC42SE2, CDC5L, CDC73, CDCA4, CDCA8, CDH1, CDIPT, CDK1, CDK11A, CDK12, CDK13, CDK19, CDK2, CDK2AP1, CDK3, CDK4, CDK5, CDK7, CDK9, CDKN2AIP, CDSN, CEBPB, CEBPZ,
CELF1, CELF2, CENPF, CENPV, CEP250, CEPT1, CERS1, CES2, CFAP410, CFL1, CHAF1A, CHAF1B, CHAMP1, CHCHD1, CHCHD3, CHCHD6, CHD1L, CHD3, CHD4, CHD5, CHD6, CHD7, CHD8, CHEK1, CHEK2,
CHERP, CHI3L1, CHLSN, CHMP1A, CHMP1B, CHMP2A, CHMP4B, CHMP5, CHMP6, CHP1, CHTF18, CHTOP, CHUK, CIAO1, CIB1, CIP2A, CIRBP, CISD2, CIZ1, CKAP4, CKAP5, CKB, CLASP1, CLASP2, CLCC1,
CLCN7, CLDN3, CLGN, CLIC1, CLINT1, CLN5, CLN6, CLNS1A, CLP1, CLPB, CLPP, CLPTM1, CLPX, CLTA, CLTB, CLTC, CLTCL1, CNBP, CNDP2, CNN2, CNOT1, CNOT10, CNOT11, CNOT12, CNOT3,
CNOT9, CNP, CNPY3, COASY, COBLL1, COG1, COG3, COG4, COG5, COG6, COL17A1, COL8A1, COLGALT1, COMMD3, COMMD5, COMT, COPA, COPB1, COPB2, COPE, COPG1, COPG2, COPRS, COPS2, COPS3,
COPS4, COPS5, COPS6, COPS7A, COPS7B, COPS8, COPZ1, CORO1C, CORO7, COX17, COX4I1, COX5A, COX6C, COXFA4, CPAP, CPLX1, CPNE1, CPNE3, CPSF1, CPSF2, CPSF3, CPSF4, CPSF6, CPSF7, CPT1A,
CPT2, CREBBP, CRKL, CRYBG1, CRYZ, CS, CSDE1, CSE1L, CSK, CSN2, CSNK1A1, CSNK1A1L, CSNK1D, CSNK1E, CSNK1G1, CSNK1G2, CSNK1G3, CSNK2A1, CSNK2A2, CSNK2B, CST4, CSTA, CSTB, CSTF1, CSTF2,
CSTF3, CTCF, CTNNA1, CTNNB1, CTNND1, CTPS1, CTPS2, CTSA, CTSD, CTSH, CTTN, CUL1, CUL2, CUL3, CUL4A, CUL4B, CUL5, CUL9, CUX1, CWC15, CWF19L1, CYB5B, CYB5R3, CYB5R4, CYCS,
CYFIP1, CYFIP2, CYP2C8, CYP51A1, CYRIA, CYRIB, CYTH1, CYTH2, CYTH3, DAAM1, DAD1, DAGLB, DAP3, DARS1, DARS2, DAZAP1, DBN1, DBR1, DCD, DCLK3, DCPH1, DCTN1, DCTN2, DCTN3, DDB1,
DDOST, DDR1, DDRGK1, DDX1, DDX17, DDX18, DDX19A, DDX19B, DDX20, DDX21, DDX23, DDX24, DDX27, DDX28, DDX39A, DDX39B, DDX3X, DDX3Y, DDX4, DDX41, DDX42, DDX46, DDX47, DDX5, DDX50,
DDX52, DDX54, DDX55, DDX56, DDX6, DECR1, DECR2, DENND3, DEPDC7, DGAT2L7P, DGKE, DGKK, DGKQ, DGKZ, DHCR24, DHCR7, DHRS2, DHRS7, DHRS7B, DHX15, DHX16, DHX29, DHX30, DHX33, DHX36,
DHX38, DHX57, DHX8, DHX9, DIAPH1, DIAPH3, DIDO1, DIMT1, DIS3, DKC1, DLAT, DLD, DLST, DMAP1, DNAAF5, DNAH1, DNAJA1, DNAJA2, DNAJA3, DNAJA4, DNAJB1, DNAJB11, DNAJB12, DNAJB6, DNAJC10,
DNAJC11, DNAJC13, DNAJC7, DNAJC9, DNM1, DNM1L, DNM2, DNM3, DNMBP, DNMT1, DNMT3A, DNMT3B, DOCK1, DOCK2, DOCK5, DOCK6, DOCK7, DOCK8, DOK1, DOK7, DOP1B, DPF2, DPM1, DPY30, DPYSL2,
DRG1, DSC1, DSG1, DSG4, DSN1, DSP, DST, DSTN, DTD1, DTNA, DTNBP1, DTYMK, DUS3L, DUSP23, DUSP3, DUT, DYNC1H1, DYNC1I2, DYNC1LI1, DYNC1LI2, DYNLL1, DYNLRB1, E2F1, E2F3, E2F4,
EBNA1BP2, ECH1, ECPAS, ECSIT, ECT2, EDC4, EEA1, EED, EEF1A1, EEF1A1P5, EEF1A2, EEF1B2, EEF1D, EEF1E1, EEF1G, EEF2, EEFSEC, EFHD2, EFTUD2, EGFR, EHD1, EHD4, EHHADH, EHMT1, EHMT2,
EIF2AK2, EIF2AK4, EIF2B1, EIF2B2, EIF2B3, EIF2B4, EIF2B5, EIF2D, EIF2S1, EIF2S2, EIF2S3, EIF3A, EIF3B, EIF3C, EIF3D, EIF3E, EIF3F, EIF3G, EIF3H, EIF3I, EIF3K, EIF3L, EIF3M, EIF4A1, EIF4A2,
EIF4A3, EIF4B, EIF4E, EIF4ENIF1, EIF4G1, EIF4G2, EIF4G3, EIF4H, EIF5A, EIF5A2, EIF5B, EIF6, ELAVL1, ELF2, ELMO1, ELMO2, ELMO3, ELOB, ELOC, ELP1, EMD, EMG1, EML4, ENAH, ENO1,
ENO2, ENOX2, EP400, EPB41, EPB41L1, EPB41L2, EPB41L3, EPB41L5, EPCAM, EPHA2, EPHA5, EPHA7, EPHB1, EPHB2, EPHB3, EPHB4, EPHX1, EPN1, EPPK1, EPRS1, EPS15, EPS15L1, EPS8, EPS8L2, EPS8L3,
ERAL1, ERAP1, ERBB3, ERBB4, ERBIN, ERCC1, ERCC3, ERCC6L, ERGIC1, ERGIC2, ERGIC3, ERH, ERI1, ERLIN1, ERLIN2, ERP44, ESD, ESF1, ESR1, ESYT1, ESYT2, ETF1, ETFA, ETHE1, ETV6,
EWSR1, EXOC1, EXOC2, EXOC3, EXOC4, EXOC5, EXOC6, EXOC7, EXOC8, EXOSC10, EXOSC2, EXOSC3, EXOSC4, EXOSC5, EXOSC6, EXPH5, EZH2, EZR, F8, FAF1, FAF2, FAM120A, FAM162A, FAM186B, FAM91A1,
FANCD2, FANCI, FAR1, FAR2, FARP1, FARSB, FASN, FASTKD2, FAT1, FAU, FBL, FBXO22, FBXO6, FBXW7, FBXW8, FCSK, FDFT1, FEN1, FER, FERMT1, FERMT2, FERMT3, FES, FGD3, FGD4,
FGFBP1, FGR, FHOD1, FIG4, FIP1L1, FIS1, FKBP1A, FKBP4, FKBP8, FLG, FLG2, FLII, FLNA, FLNB, FLNC, FLOT1, FMN1, FMR1, FN1, FNBP1L, FNTA, FNTB, FOXK1, FOXK2, FRMPD3,
FSCN1, FTO, FTSJ3, FUBP1, FUBP3, FUS, FXR1, FYCO1, FYN, FYTTD1, G3BP1, G3BP2, G6PD, GAA, GABARAP, GABARAPL2, GADD45GIP1, GAK, GALC, GALK1, GANAB, GAPDH, GAPVD1, GAR1, GARS1,
GART, GATAD2A, GATAD2B, GBA1, GBE1, GBF1, GCDH, GCN1, GDI1, GDI2, GDPD1, GEMIN4, GEMIN5, GEMIN6, GET3, GET4, GFAP, GFPT1, GFPT2, GGH, GID8, GIGYF1, GIGYF2, GLMN, GLO1,
GLRX3, GLUD1, GLYR1, GM2A, GMDS, GMPS, GNA11, GNA12, GNA13, GNA14, GNAI1, GNAI2, GNAI3, GNAL, GNAO1, GNAQ, GNAS, GNAT3, GNB1, GNB1L, GNB2, GNB3, GNB4, GNE, GNL2,
GNL3, GNPAT, GOLGA2, GOLGA7, GOLGB1, GOLIM4, GOLPH3, GOLPH3L, GOLT1B, GOPC, GOSR1, GOSR2, GOT1, GP1BB, GPA33, GPAM, GPAT4, GPATCH4, GPC6, GPD2, GPI, GPKOW, GPN1, GPRC5A, GPS2,
GRB2, GRB7, GRIPAP1, GRK2, GRK3, GRPEL1, GRTP1, GRWD1, GSDME, GSK3A, GSK3B, GSN, GSPT1, GSTP1, GTF2B, GTF2E1, GTF2E2, GTF2I, GTF3C1, GTF3C2, GTF3C3, GTF3C4, GTF3C5, GTF3C6, GTPBP1,
GTPBP10, GTPBP2, GTPBP4, GUCY2F, GUF1, GULP1, GVINP1, GYS1, H1-0, H1-1, H1-10, H1-2, H1-3, H1-4, H1-5, H2AC21, H2AC4, H2AC6, H2AC7, H2AX, H2AZ2, H2BC11, H2BC13, H2BC17, H2BC21,
H2BC3, H2BC7, H3-3A, H3-4, H3C2, H4C6, HACD3, HACL2, HADHA, HADHB, HARS1, HARS2, HASPIN, HAT1, HAUS1, HAUS2, HAUS3, HAUS4, HAUS5, HAUS6, HAUS7, HAUS8, HAX1, HBD, HBG1,
HBS1L, HBZ, HCFC1, HCFC2, HCK, HDAC1, HDAC10, HDAC2, HDAC3, HDAC5, HDAC6, HDAC8, HDHD5, HDLBP, HEATR1, HEATR3, HEBP1, HEBP2, HECTD1, HELLS, HEMGN, HERC2, HEXIM1, HEXIM2, HGS,
HIC2, HIF1A, HIGD1A, HIP1, HIP1R, HIRA, HK2, HKDC1, HLA-A, HLA-B, HLA-C, HLA-H, HLTF, HM13, HMGA1, HMGB1, HMGB2, HMGB3, HNF4A, HNRNPA0, HNRNPA1, HNRNPA2B1, HNRNPA3, HNRNPAB, HNRNPC,
HNRNPCL1, HNRNPD, HNRNPDL, HNRNPF, HNRNPH1, HNRNPH2, HNRNPH3, HNRNPK, HNRNPL, HNRNPLL, HNRNPM, HNRNPR, HNRNPU, HNRNPUL1, HNRNPUL2, HOOK1, HOOK2, HP1BP3, HPSE, HRNR, HS2ST1, HSD17B10, HSD17B12, HSD17B4, HSDL2,
HSP90AA1, HSP90AA2P, HSP90AA4P, HSP90AB1, HSP90AB2P, HSP90AB4P, HSP90B1, HSPA12A, HSPA1B, HSPA1L, HSPA4, HSPA4L, HSPA5, HSPA6, HSPA7, HSPA8, HSPA9, HSPB1, HSPBP1, HSPD1, HSPE1, HSPH1, HTATSF1, HTRA2, HTT,
HUWE1, HYOU1, IARS1, IDH1, IDH2, IDH3A, IDH3B, IDH3G, IDS, IFI16, IFIH1, IFIT5, IFRD1, IGF1R, IGF2BP1, IGF2BP2, IGF2BP3, IGF2R, IK, IKBIP, IKBKB, IKBKE, IKBKG, ILF2, ILF3,
ILK, ILKAP, IMMT, IMP3, IMPA1, IMPDH2, INCENP, INPP4B, INSR, INTS1, INTS12, INTS13, INTS3, INTS5, INTS6, INTS8, IPCEF1, IPO13, IPO4, IPO5, IPO7, IPO8, IPO9, IQCB1, IQGAP1,
IQGAP2, IQGAP3, IQSEC1, IRAK1, IRF1, IRF7, IRF9, IRGQ, IRS4, IST1, ITGA2, ITGA3, ITGA4, ITGA5, ITGA6, ITGB1, ITGB2, ITGB4, ITPK1, ITSN2, JAK1, JUN, JUP, KANSL1, KARS1,
KAT2A, KCNAB1, KCNAB2, KCNH2, KCTD12, KDELR2, KDM1A, KEAP1, KHDRBS1, KHSRP, KIDINS220, KIF11, KIF1A, KIF20B, KIF21A, KIF27, KIF2A, KIF2C, KIF4A, KIF5A, KIF5B, KIF5C, KIFBP, KIFC1, KLB,
KLC1, KLC2, KLC4, KLHDC2, KLHL12, KMT2D, KNDC1, KNL1, KNTC1, KPNA1, KPNA2, KPNA3, KPNA4, KPNB1, KRAS, KRT1, KRT10, KRT13, KRT14, KRT15, KRT16, KRT17, KRT18, KRT19, KRT2,
KRT24, KRT27, KRT3, KRT31, KRT32, KRT33B, KRT35, KRT4, KRT5, KRT6A, KRT6B, KRT6C, KRT7, KRT71, KRT73, KRT75, KRT76, KRT77, KRT78, KRT8, KRT80, KRT81, KRT82, KRT85, KRT9,
KRTCAP2, KTI12, KTN1, KYAT3, KYNU, L3MBTL3, LAD1, LAGE3, LAMA5, LAMB2, LAMP1, LAMP2, LAMTOR3, LANCL1, LAP3, LARP1, LARP1B, LARP4, LARP4B, LARP7, LARS1, LAS1L, LASP1, LBR, LCP1,
LDHA, LDHB, LDLRAP1, LEMD3, LENG9, LEO1, LETM1, LGALS1, LGALS3, LGALS3BP, LGALS4, LGMN, LGR5, LIG3, LIMA1, LIMS1, LIN7A, LIN7C, LLGL2, LMAN1, LMAN2, LMBR1, LMNA, LMNB1, LMO7,
LONP1, LPCAT1, LPCAT2, LRBA, LRCH4, LRIF1, LRP10, LRP11, LRP2, LRPPRC, LRRC1, LRRC15, LRRC40, LRRC47, LRRC57, LRRC59, LRRC8C, LRRFIP1, LRRFIP2, LRWD1, LSG1, LSM1, LSM12, LSM14A, LSM14B,
LSM2, LSM3, LSM6, LSM7, LTN1, LTV1, LUC7L, LUC7L2, LUC7L3, LUZP2, LYAR, LYN, LYPLA1, LYPLA2, LYPLAL1, LYZ, LZTR1, M6PR, MACC1, MACF1, MACROD1, MAD1L1, MAD2L1, MAGEA2, MAGEA3,
MAGEA6, MAGEB2, MAGEC2, MAGED1, MAGED2, MAGEE1, MAGEE2, MAGT1, MAIP1, MAN1B1, MAP1A, MAP1B, MAP1LC3A, MAP1LC3B, MAP1S, MAP2K2, MAP2K3, MAP2K4, MAP2K7, MAP3K1, MAP3K11, MAP3K14, MAP3K2, MAP3K7, MAP4,
MAP4K2, MAP4K4, MAP7, MAP7D1, MAP7D3, MAPK1, MAPK13, MAPK14, MAPK15, MAPK3, MAPK7, MAPK8, MAPK8IP3, MAPKAP1, MAPKAPK2, MAPKAPK3, MAPRE1, MARCKS, MARCKSL1, MARK1, MARK2, MARK3, MARK4, MARS1, MAT2A,
MATR3, MAU2, MAX, MBD3, MCCC1, MCCC2, MCM2, MCM3, MCM4, MCM5, MCM6, MCM7, MDC1, MDH2, MDM2, MDN1, ME2, MED1, MED12, MED12L, MED13, MED13L, MED14, MED15, MED16,
MED17, MED20, MED23, MED24, MED25, MED26, MED27, MED29, MED4, MED8, MED9, MELK, MEPCE, MET, METTL1, METTL13, MEX3C, MGME1, MICOS13, MICU1, MICU2, MIF, MINPP1, MIS12, MKI67,
MLEC, MLF2, MLH1, MLKL, MLLT11, MMP2, MMS19, MOB1A, MOB1B, MOGS, MON2, MORF4L1, MORF4L2, MOSPD2, MOV10, MPG, MPHOSPH10, MPO, MPP2, MRE11, MRM1, MROH1, MRPL11, MRPL12, MRPL15,
MRPL18, MRPL40, MRPL41, MRPL43, MRPL48, MRPL9, MRPS11, MRPS12, MRPS14, MRPS15, MRPS16, MRPS17, MRPS18B, MRPS18C, MRPS2, MRPS22, MRPS23, MRPS26, MRPS27, MRPS28, MRPS31, MRPS34, MRPS35, MRPS7, MRPS9

Set: TRIM28
tripartite motif containing 28. The protein encoded by this gene mediates transcriptional control by interaction with the Kruppel-associated box repression domain found in many transcription factors. The protein localizes to the nucleus and is thought to associate with specific chromatin regions. The protein is a member of the tripartite motif family. This tripartite motif includes three zinc-binding domains, a RING, a B-box type 1 and a B-box type 2, and a coiled-coil region. [provided by RefSeq, Jul 2008] (NCBI Entrez Gene Database, 10155)
Link: http://www.ncbi.nlm.nih.gov/gene/10155
